microcephaly
Xenopus laevis, Alliance of Genome Resources disease annotations

A congenital nervous system abnormality that is characterized by a significantly smaller than normal head in infants.

Identifier: DOID:10907
Synonyms: Congenital microcephaly; Microcephalies; microcephalus; microencephaly; Severe Congenital Microcephalies; Severe Congenital Microcephaly
Parent terms: is a congenital nervous system abnormality; is a Malformations of Cortical Development, Group I; is a Craniofacial Abnormalities
Child terms with annotated genes: pseudo-TORCH syndrome 1 (2); PHGDH deficiency (2); PSAT deficiency (2); neurodevelopmental disorder with microcephaly, absent speech, and hypotonia (2); Warburg micro syndrome (7); porencephaly (2); microcephaly with or without chorioretinopathy, lymphedema, or mental retardation (2); Feingold syndrome (2); Mowat-Wilson syndrome (2); MEHMO syndrome (2); syndromic X-linked intellectual disability Najm type (2); Christianson syndrome (1); severe combined immunodeficiency 124 (1); Seckel syndrome 1 (1); Seckel syndrome 4 (2); Seckel syndrome 2 (2); Arboleda-Tham syndrome (2); primary microcephaly (51); Zaki syndrome (2); spastic tetraplegia, thin corpus callosum, and progressive microcephaly (1); neurodevelopmental disorder with microcephaly, ataxia, and seizures (2); Li-Takada-Miyake syndrome (2); neurodevelopmental disorder with dysmorphic facies, brain anomalies, and seizures (1); microcephaly, epilepsy, and diabetes syndrome (3); neurodevelopmental disorder with microcephaly, cortical malformations, and spasticity (1); Neu-Laxova syndrome 1 (2); mandibulofacial dysostosis, Guion-Almeida type (2); microcephaly, seizures, and developmental delay (1); spondyloepimetaphyseal dysplasia, Genevieve-type (2); mosaic variegated aneuploidy syndrome (9); Galloway-Mowat syndrome (12); neurodevelopmental disorder with microcephaly, cataracts, and renal abnormalities (1); intellectual developmental disorder with abnormal behavior, microcephaly, and short stature (1); complex cortical dysplasia with other brain malformations 15 (1); microcephaly-micromelia syndrome (1); Stromme syndrome (1); infantile cerebral and cerebellar atrophy with postnatal progressive microcephaly (1); Kaufman oculocerebrofacial syndrome (2); Cohen syndrome (1); cleft palate, cardiac defects, and intellectual disability (2); syndromic microphthalmia 13 (2); linear skin defects with multiple congenital anomalies 2 (2); CK syndrome (2); lissencephaly 3 (4); lissencephaly 4 (2); lissencephaly 6 (2); Microcephalic Osteodysplastic Primordial Dwarfism (1); Microcephaly and Chorioretinopathy (5); Microcephaly, Growth Restriction, and Increased Sister Chromatid Exchange (2)
Evidence codes: IEA electronic annotation

Associated genes (70):
- adarb1.L (adenosine deaminase, RNA-specific, B1 L homeolog): implicated via orthology, IEA based on ADARB1 (Hsa)
- adarb1.S (adenosine deaminase, RNA-specific, B1 S homeolog): implicated via orthology, IEA based on ADARB1 (Hsa)
- asns.L (asparagine synthetase (glutamine-hydrolyzing) L homeolog): implicated via orthology, IEA based on ASNS (Hsa)
- atp1a2.L (ATPase, Na+/K+ transporting, alpha 2 polypeptide L homeolog): implicated via orthology, IEA based on ATP1A2 (Hsa)
- atp1a2.S (ATPase, Na+/K+ transporting, alpha 2 polypeptide S homeolog): implicated via orthology, IEA based on ATP1A2 (Hsa)
- cars1.S (cysteinyl-tRNA synthetase 1 S homeolog): implicated via orthology, IEA based on CARS1 (Hsa)
- ccdc32.L (coiled-coil domain containing 32 L homeolog): implicated via orthology, IEA based on CCDC32 (Hsa)
- cdk5rap2.L (CDK5 regulatory subunit associated protein 2 L homeolog): implicated via orthology, IEA based on CDK5RAP2 (Hsa)
- cenpt.L (centromere protein T L homeolog): implicated via orthology, IEA based on CENPT (Hsa)
- copb1.L (COPI coat complex subunit beta 1 L homeolog): implicated via orthology, IEA based on COPB1 (Hsa)
- copb1.S (COPI coat complex subunit beta 1 S homeolog): implicated via orthology, IEA based on COPB1 (Hsa)
- ctu2.L (cytosolic thiouridylase subunit 2 L homeolog): implicated via orthology, IEA based on CTU2 (Hsa)
- dnmt3a.L (DNA (cytosine-5-)-methyltransferase 3 alpha L homeolog): implicated via orthology, IEA based on DNMT3A (Hsa)
- dnmt3a.S (DNA (cytosine-5-)-methyltransferase 3 alpha S homeolog): implicated via orthology, IEA based on DNMT3A (Hsa)
- dohh.L (deoxyhypusine hydroxylase L homeolog): implicated via orthology, IEA based on DOHH (Hsa)
- dtymk.S (deoxythymidylate kinase S homeolog): implicated via orthology, IEA based on DTYMK (Hsa)
- dync1i2.L (dynein, cytoplasmic 1, intermediate chain 2 L homeolog): implicated via orthology, IEA based on DYNC1I2 (Hsa)
- dync1i2.S (dynein, cytoplasmic 1, intermediate chain 2 S homeolog): implicated via orthology, IEA based on DYNC1I2 (Hsa)
- eftud2.L (elongation factor Tu GTP binding domain containing 2 L homeolog): implicated via orthology, IEA based on EFTUD2 (Hsa)
- eftud2.S (elongation factor Tu GTP binding domain containing 2 S homeolog): implicated via orthology, IEA based on EFTUD2 (Hsa)
- eif5a2.L (eukaryotic translation initiation factor 5A L homeolog): implicated via orthology, IEA based on EIF5A (Hsa)
- eif5a2.S (eukaryotic translation initiation factor 5A S homeolog): implicated via orthology, IEA based on EIF5A (Hsa)
- esco2.L (establishment of sister chromatid cohesion N-acetyltransferase 2 L homeolog): implicated via orthology, IEA based on ESCO2 (Hsa)
- esco2.S (establishment of sister chromatid cohesion N-acetyltransferase 2 S homeolog): implicated via orthology, IEA based on ESCO2 (Hsa)
- fam20c.L (family with sequence similarity 20 member C L homeolog): implicated via orthology, IEA based on FAM20C (Hsa)
- fam20c.S (family with sequence similarity 20 member C S homeolog): implicated via orthology, IEA based on FAM20C (Hsa)
- igf1.L (insulin like growth factor 1 L homeolog): implicated via orthology, IEA based on IGF1 (Hsa)
- igf1.S (insulin like growth factor 1 S homeolog): implicated via orthology, IEA based on IGF1 (Hsa)
- kcna4.L (potassium voltage-gated channel subfamily A member 4 L homeolog): implicated via orthology, IEA based on KCNA4 (Hsa)
- kcna4.S (potassium voltage-gated channel subfamily A member 4 S homeolog): implicated via orthology, IEA based on KCNA4 (Hsa)
- manf.L (mesencephalic astrocyte-derived neurotrophic factor L homeolog): implicated via orthology, IEA based on MANF (Hsa)
- manf.S (mesencephalic astrocyte-derived neurotrophic factor S homeolog): implicated via orthology, IEA based on MANF (Hsa)
- mcph1.L (microcephalin 1 L homeolog): implicated via orthology, IEA based on MCPH1 (Hsa)
- mcph1.S (microcephalin 1 S homeolog): implicated via orthology, IEA based on MCPH1 (Hsa)
- msmo1.L (methylsterol monooxygenase 1 L homeolog): implicated via orthology, IEA based on MSMO1 (Hsa)
- msmo1.S (methylsterol monooxygenase 1 S homeolog): implicated via orthology, IEA based on MSMO1 (Hsa)
- nars1.L (asparaginyl-tRNA synthetase 1 L homeolog): implicated via orthology, IEA based on NARS1 (Hsa)
- nars1.S (asparaginyl-tRNA synthetase 1 S homeolog): implicated via orthology, IEA based on NARS1 (Hsa)
- nde1.L (nudE neurodevelopment protein 1 L homeolog): implicated via orthology, IEA based on NDE1 (Hsa)
- nde1.S (nudE neurodevelopment protein 1 S homeolog): implicated via orthology, IEA based on NDE1 (Hsa)
- nsd1.L (nuclear receptor binding SET domain protein 1 L homeolog): implicated via orthology, IEA based on NSD1 (Hsa)
- nsd1.S (nuclear receptor binding SET domain protein 1 S homeolog): implicated via orthology, IEA based on NSD1 (Hsa)
- plaa.L (phospholipase A2-activating protein L homeolog): implicated via orthology, IEA based on PLAA (Hsa)
- plaa.S (phospholipase A2-activating protein S homeolog): implicated via orthology, IEA based on PLAA (Hsa)
- plekhg2.L (pleckstrin homology and RhoGEF domain containing G2 L homeolog): implicated via orthology, IEA based on PLEKHG2 (Hsa)
- plekhg2.S (pleckstrin homology and RhoGEF domain containing G2 S homeolog): implicated via orthology, IEA based on PLEKHG2 (Hsa)
- ppp1r15b.L (protein phosphatase 1 regulatory subunit 15B L homeolog): implicated via orthology, IEA based on PPP1R15B (Hsa)
- prune1.L (prune exopolyphosphatase 1 L homeolog): implicated via orthology, IEA based on PRUNE1 (Hsa)
- psmb1.L (proteasome subunit beta 1 L homeolog): implicated via orthology, IEA based on PSMB1 (Hsa)
- psmb1.S (proteasome subunit beta 1 S homeolog): implicated via orthology, IEA based on PSMB1 (Hsa)
- rad50.L (RAD50 homolog, double strand break repair protein L homeolog): implicated via orthology, IEA based on RAD50 (Hsa)
- rad50.S (RAD50 homolog, double strand break repair protein S homeolog): implicated via orthology, IEA based on RAD50 (Hsa)
- rttn.S (rotatin S homeolog): implicated via orthology, IEA based on RTTN (Hsa)
- slc25a19.L (solute carrier family 25 (mitochondrial thiamine pyrophosphate carrier), member 19 L homeolog): implicated via orthology, IEA based on SLC25A19 (Hsa)
- smpd4.L (sphingomyelin phosphodiesterase 4 L homeolog): implicated via orthology, IEA based on SMPD4 (Hsa)
- spop.L (speckle type POZ protein L homeolog): implicated via orthology, IEA based on SPOP (Hsa)
- spop.S (speckle type POZ protein S homeolog): implicated via orthology, IEA based on SPOP (Hsa)
- stambp.L (STAM binding protein L homeolog): implicated via orthology, IEA based on STAMBP (Hsa)
- stambp.S (STAM binding protein S homeolog): implicated via orthology, IEA based on STAMBP (Hsa)
- trmt10a.L (tRNA methyltransferase 10A L homeolog): implicated via orthology, IEA based on TRMT10A (Hsa)
- tti1.L (TELO2 interacting protein 1 L homeolog): implicated via orthology, IEA based on TTI1 (Hsa)
- tuba1a.L (tubulin alpha 1a L homeolog): implicated via orthology, IEA based on TUBA1A (Hsa)
- tuba1a.S (tubulin alpha 1a S homeolog): implicated via orthology, IEA based on TUBA1A (Hsa)
- tuba1cl.3.L (tubulin alpha 1c like, gene 3 L homeolog): implicated via orthology, IEA based on TUBA1A (Hsa)
- tuba1cl.3.S (tubulin alpha 1c like, gene 3 S homeolog): implicated via orthology, IEA based on TUBA1A (Hsa)
- wars1.L (tryptophanyl-tRNA synthetase 1 L homeolog): implicated via orthology, IEA based on WARS1 (Hsa)
- wars1.S (tryptophanyl-tRNA synthetase 1 S homeolog): implicated via orthology, IEA based on WARS1 (Hsa)
- wdfy3.L (WD repeat and FYVE domain containing 3 L homeolog): implicated via orthology, IEA based on WDFY3 (Hsa)
- wdfy3.S (WD repeat and FYVE domain containing 3 S homeolog): implicated via orthology, IEA based on WDFY3 (Hsa)
- xrcc4.L (X-ray repair complementing defective repair in Chinese hamster cells 4 L homeolog): implicated via orthology, IEA based on XRCC4 (Hsa)

Further genes annotated to more specific terms (143):
- mycn.L (MYCN proto-oncogene, bHLH transcription factor L homeolog)
- katnb1.S (katanin regulatory subunit B1 S homeolog)
- ocln.S (occludin S homeolog)
- bub1.L (BUB1 mitotic checkpoint serine/threonine kinase L homeolog)
- slc1a4.L (solute carrier family 1 (glutamate/neutral amino acid transporter), member 4 L homeolog)
- tprkb.S (TP53RK binding protein S homeolog)
- tubgcp4.S (tubulin gamma complex component 4 S homeolog)
- rab18.L (RAB18, member RAS oncogene family L homeolog)
- blm.S (Bloom syndrome RecQ like helicase S homeolog)
- mfsd2a.L (major facilitator superfamily domain containing 2A L homeolog)
- ankle2.L (ankyrin repeat and LEM domain containing 2 L homeolog)
- wls.S (wntless Wnt ligand secretion mediator S homeolog)
- rbbp8.S (retinoblastoma binding protein 8 S homeolog)
- yipf5.S (Yip1 domain family member 5 S homeolog)
- cit.L (citron rho-interacting serine/threonine kinase L homeolog)
- kif14l.L (kinesin family member 14 like L homeolog)
- mycn.S (MYCN proto-oncogene, bHLH transcription factor S homeolog)
- nans.S (N-acetylneuraminate synthase S homeolog)
- lmnb1.S (lamin B1 S homeolog)
- ier3ip1.L (immediate early response 3 interacting protein 1 L homeolog)
- yrdc.L (yrdC N6-threonylcarbamoyltransferase domain containing L homeolog)
- rrp7a.S (ribosomal RNA processing 7 homolog A S homeolog)
- ncaph.L (non-SMC condensin I complex subunit H L homeolog)
- trappc14.L (trafficking protein particle complex subunit 14 L homeolog)
- eif2s3.S (eukaryotic translation initiation factor 2 subunit gamma S homeolog)
- smc5.S (structural maintenance of chromosomes 5 S homeolog)
- mfsd2a.S (major facilitator superfamily domain containing 2A S homeolog)
- gtf3c3.S (general transcription factor IIIC subunit 3 S homeolog)
- slc9a6.L (solute carrier family 9, subfamily A (NHE6, cation proton antiporter 6), member 6 L homeolog)
- katnb1.L (katanin regulatory subunit B1 L homeolog)
- cenpe.S (centromere protein E S homeolog)
- cpap.L (centrosome assembly and centriole elongation protein L homeolog)
- trappc14.S (trafficking protein particle complex subunit 14 S homeolog)
- tubgcp6.L (tubulin gamma complex component 6 L homeolog)
- tbc1d20.L (TBC1 domain family member 20 L homeolog)
- cox7b.L (cytochrome c oxidase subunit VIIb L homeolog)
- tubgcp4.L (tubulin gamma complex component 4 L homeolog)
- ier3ip1.S (immediate early response 3 interacting protein 1 S homeolog)
- gemin4.L (gem nuclear organelle associated protein 4 L homeolog)
- pcnt.L (pericentrin L homeolog)
- znf335.S (zinc finger protein 335 S homeolog)
- yrdc.S (yrdC N6-threonylcarbamoyltransferase domain containing S homeolog)
- ube3b.S (ubiquitin protein ligase E3B S homeolog)
- bub1b.L (BUB1B, mitotic checkpoint serine/threonine kinase L homeolog)
- cep57.L (centrosomal protein 57kDa L homeolog)
- hmgb3.L (high mobility group box 3 L homeolog)
- kat6a.S (K(lysine) acetyltransferase 6A S homeolog)
- rrp7a.L (ribosomal RNA processing 7 homolog A L homeolog)
- znf335.L (zinc finger protein 335 L homeolog)
- zeb2.S (zinc finger E-box binding homeobox 2 S homeolog)
- cenpf.L (centromere protein F L homeolog)
- osgep.S (O-sialoglycoprotein endopeptidase S homeolog)
- phc1.L (polyhomeotic homolog 1 L homeolog)
- slf2.L (SMC5-SMC6 complex localization factor 2 L homeolog)
- ocln.L (occludin L homeolog)
- meis2.S (Meis homeobox 2 S homeolog)
- aspm.L (abnormal spindle microtubule assembly L homeolog)
- pus7.L (pseudouridine synthase 7 L homeolog)
- knl1.S (kinetochore scaffold 1 S homeolog)
- rab3gap1.S (RAB3 GTPase activating protein catalytic subunit 1 S homeolog)
- osgep.L (O-sialoglycoprotein endopeptidase L homeolog)
- nhej1.S (non-homologous end joining factor 1 S homeolog)
- cep152.S (centrosomal protein 152kDa S homeolog)
- cit.S (citron rho-interacting serine/threonine kinase S homeolog)
- rab18.S (RAB18, member RAS oncogene family S homeolog)
- rbbp8.L (retinoblastoma binding protein 8 L homeolog)
- kif11.S (kinesin family member 11 S homeolog)
- cep152.L (centrosomal protein 152kDa L homeolog)
- eif2s3.L (eukaryotic translation initiation factor 2 subunit gamma L homeolog)
- cask.S (calcium/calmodulin-dependent serine protein kinase (MAGUK family) S homeolog)
- flvcr1.S (FLVCR choline and heme transporter 1 S homeolog)
- lmnb2.L (lamin B2 L homeolog)
- rab3gap2.L (RAB3 GTPase activating non-catalytic protein subunit 2 L homeolog)
- nsdhl.S (NAD(P) dependent 3-beta-hydroxysteroid dehydrogenase NSDHL S homeolog)
- lmnb1.L (lamin B1 L homeolog)
- cep57.S (centrosomal protein 57kDa S homeolog)
- trip13.L (thyroid hormone receptor interactor 13 L homeolog)
- ncapd2.S (non-SMC condensin I complex subunit D2 S homeolog)
- cpapp.S
- nsdhl.L (NAD(P) dependent 3-beta-hydroxysteroid dehydrogenase NSDHL L homeolog)
- nans.L (N-acetylneuraminate synthase L homeolog)
- hmgb3.S (high mobility group box 3 S homeolog)
- wdr73.L (WD repeat domain 73 L homeolog)
- lmnb2.S (lamin B2 S homeolog)
- ube3b.L (ubiquitin protein ligase E3B L homeolog)
- blm.L (Bloom syndrome RecQ like helicase L homeolog)
- phgdh.S (phosphoglycerate dehydrogenase S homeolog)
- cdk6.L (cyclin-dependent kinase 6 L homeolog)
- ncaph.S (non-SMC condensin I complex subunit H S homeolog)
- tmx2.S (thioredoxin related transmembrane protein 2 S homeolog)
- ankle2.S (ankyrin repeat and LEM domain containing 2 S homeolog)
- pdcd6ip.L (programmed cell death 6 interacting protein L homeolog)
- meis2.L (Meis homeobox 2 L homeolog)
- phc1.S (polyhomeotic homolog 1 S homeolog)
- tp53rk.S (TP53 regulating kinase S homeolog)
- flvcr1.L (FLVCR choline and heme transporter 1 L homeolog)
- donson.L (downstream neighbor of SON L homeolog)
- stil.L (STIL, centriolar assembly protein L homeolog)
- copb2.L (COPI coat complex subunit beta 2 L homeolog)
- tubgcp2.L (tubulin gamma complex component 2 L homeolog)
- rab3gap1.L (RAB3 GTPase activating protein catalytic subunit 1 L homeolog)
- mad1l1.L (mitotic arrest deficient 1 like 1 L homeolog)
- cenatac.S (centrosomal AT-AC 4 S homeolog)
- kif14.L (kinesin family member 14 L homeolog)
- plk4.L (polo like kinase 4 L homeolog)
- sars1.L (seryl-tRNA synthetase 1 L homeolog)
- vps13b.L (vacuolar protein sorting 13 homolog B L homeolog)
- kif14l.S (kinesin family member 14 like S homeolog)
- phgdh.L (phosphoglycerate dehydrogenase L homeolog)
- copb2.S (COPI coat complex subunit beta 2 S homeolog)
- kif11.L (kinesin family member 11 L homeolog)
- nup133.L (nucleoporin 133kDa L homeolog)
- plk4.S (polo like kinase 4 S homeolog)
- cenpe.L (centromere protein E L homeolog)
- nup37.L (nucleoporin 37kDa L homeolog)
- cep135.L (centrosomal protein 135kDa L homeolog)
- ncapd3.L (non-SMC condensin II complex subunit D3 L homeolog)
- nup133.S (nucleoporin 133kDa S homeolog)
- sass6.L (spindle assembly 6 homolog L homeolog)
- atr.L (ATR serine/threonine kinase L homeolog)
- tprkb.L (TP53RK binding protein L homeolog)
- col4a2.S (collagen, type IV, alpha 2 S homeolog)
- cox7b.S (cytochrome c oxidase subunit VIIb S homeolog)
- kat6a.L (K(lysine) acetyltransferase 6A L homeolog)
- smc5.L (structural maintenance of chromosomes 5 L homeolog)
- med17.L (mediator complex subunit 17 L homeolog)
- cdk6.S (cyclin-dependent kinase 6 S homeolog)
- cdk4.S (cyclin-dependent kinase 4 S homeolog)
- nup107.S (nucleoporin 107kDa S homeolog)
- psat1.L (phosphoserine aminotransferase 1 L homeolog)
- psat1.S (phosphoserine aminotransferase 1 S homeolog)
- wls.L (wntless Wnt ligand secretion mediator L homeolog)
- lage3.L (L antigen family member 3 L homeolog)
- tbc1d20.S (TBC1 domain family member 20 S homeolog)
- sars1.S (seryl-tRNA synthetase 1 S homeolog)
- pnkp.S (polynucleotide kinase 3'-phosphatase S homeolog)
- gon4l.S (gon-4-like S homeolog)
- zeb2.L (zinc finger E-box binding homeobox 2 L homeolog)
- col4a2.L (collagen, type IV, alpha 2 L homeolog)
- cask.L (calcium/calmodulin-dependent serine protein kinase (MAGUK family) L homeolog)
- sass6.2.L (SAS-6 centriolar assembly protein L homeolog)
- gon4l.L (gon-4-like L homeolog)
- wdr62.L (WD repeat domain 62 L homeolog)
